congenital myopathy 6
Drosophila melanogaster, Alliance of Genome Resources disease annotations

A congenital myopathy that is characterized by childhood onset of congenital joint contractures, external ophthalmoplegia, and proximal muscle weakness, and that has material basis in heterozygous, compound heterozygous, or homozygous mutation in the gene encoding myosin heavy chain IIa ( (MYHC2A or MYH2) on chromosome 17p13.

Identifier: DOID:0080719
Synonyms: CMYO6; CMYP6; congenital myopathy 6 with ophthalmoplegia; hereditary inclusion body myopathy-joint contractures-ophthalmoplegia syndrome; IBM3; inclusion body myopathy 3
Parent terms: is a autosomal dominant disease; is a autosomal recessive disease; is a congenital myopathy; is a inclusion body myositis; is a ophthalmoplegia; is a Contracture
Evidence codes: IEA electronic annotation

Associated genes (1):
- Mhc (Myosin heavy chain): implicated via orthology, IEA based on MYH2 (Hsa) | implicated, CEC (Mhc<10>|P{Mhc.E701K}unspecified) PMID:22496423; CEC (Mhc<10>|P{Mhc.E701K}unspecified) PMID:28258125; CEC (P{Mhc<+>24.1}unspecified) PMID:28258125
